# QUINIDINE SULFATE

Organism: Homo sapiens
Source: DGIdb

Targets (10):
- SCN1A (sodium voltage-gated channel alpha subunit 1): blocker; ChEMBL
- SCN5A (sodium voltage-gated channel alpha subunit 5): blocker; ChEMBL
- SCN7A (sodium voltage-gated channel alpha subunit 7): blocker; ChEMBL
- SCN11A (sodium voltage-gated channel alpha subunit 11): blocker; ChEMBL
- SCN2A (sodium voltage-gated channel alpha subunit 2): blocker; ChEMBL
- SCN3A (sodium voltage-gated channel alpha subunit 3): blocker; ChEMBL
- SCN8A (sodium voltage-gated channel alpha subunit 8): blocker; ChEMBL
- SCN4A (sodium voltage-gated channel alpha subunit 4): blocker; ChEMBL
- SCN10A (sodium voltage-gated channel alpha subunit 10): blocker; ChEMBL
- SCN9A (sodium voltage-gated channel alpha subunit 9): blocker; ChEMBL
